ZNF121
Homo sapiens, miEAA, miRTarBase mature

microRNAs (19):
- hsa-miR-105-5p
- hsa-miR-1257
- hsa-miR-181a-5p
- hsa-miR-181b-5p
- hsa-miR-181c-5p
- hsa-miR-181d-5p
- hsa-miR-3671
- hsa-miR-4302
- hsa-miR-4452
- hsa-miR-4536-5p
- hsa-miR-4712-3p
- hsa-miR-484
- hsa-miR-5009-3p
- hsa-miR-539-5p
- hsa-miR-5579-5p
- hsa-miR-584-5p
- hsa-miR-607
- hsa-miR-7853-5p
- hsa-miR-944
